Organism: Homo sapiens
Source: Enrichr library Rare Diseases GeneRIF ARCHS4 Predictions
Set type: genes associated with a disease
Resource: https://www.ncbi.nlm.nih.gov/gene/about-generif

Genes (200):
FAM117A, NATD1, DMTN, HBA1, MED25, PIGQ, PHOSPHO1, RP5-966M1.6, ERFE, HBB, STK11, EIF2AK1, APOA5, GYPC, DPYS, CYP2E1, MTND4P20, DEFA1, SLC25A47, MPP1, GYPA, SLC6A9, TLCD4, CA1, TANGO2,
TMOD1, RNF123, STOM, RNASE3, SLC43A1, PKLR, HP, ITIH1, MFSD2B, NUDT4B, GFI1B, SLCO1B1, CFHR4, ACSM5, TRIM58, NPRL3, SLC25A37, BCL2L1, PAH, CAT, ARG1, CYP2C9, LRG1, ESPN, SLFN14,
TSPO2, DEFA3, HBA2, AGXT, LEPR, PIM1, SEC14L4, CTC-756D1.1, HBBP1, C4BPA, EPB42, HBM, RXRA, DCAF11, RHD, HECTD4, RAD23A, RBM38, NUDT4P2, NCOA4, MLXIP, SLC22A1, KEL, FOXO3, RHAG,
LDHD, XK, GATA1, FOXO4, DCAF6, H1-0, UBAC1, AFM, XPO7, C6, GYPE, HJV, C8A, TRIM10, MAT1A, NUDT4, ADIPOR1, MAN2A2, WNK1, TMCC2, WDTC1, HK1, TFR2, HPS1, AHSP,
DDI2, FECH, BLVRB, SPTA1, BMP2K, ABCB10, SLC40A1, EPOR, KAT2B, STRADB, C8B, HMBS, ITIH4, RNF10, HPR, AC073850.6, SLC4A1, MARCHF8, ANKRD9, UROD, CYP2C8, TMT1A, E2F2, USP15, HBG1,
DEFA4, TMEM86B, ADH1A, SIAH2, CYP4A11, TFDP1, GYPB, TFRC, PADI4, GMPR, CR1L, CLIC2, MBL2, HAGH, RFESD, RANBP10, SLC25A39, CEACAM8, ART4, C9, IFIT1B, PAQR9, HEMGN, EHBP1L1, EPB41,
GTPBP2, OSBP2, RIPOR3, RHCE, TAL1, SMIM5, KCNH2, FHDC1, LPIN2, FBXO7, CPEB4, RILP, MIMS2, FAM178B, R3HDM4, GPR146, DHRS13, ALAD, TESC, TREML2, RAB3IL1, SPTB, CYP4F3, CFHR5, PLG,
YPEL4, PGLYRP1, FAXDC2, UBXN6, MTHFR, ALAS2, F9, HBG2, ANK1, HBD, HBQ1, CPOX, CFHR3, TNS1, TRAK2, ABCA7, ANKLE1, OR2W3, GLRX5, NFE2, ACHE, LYL1, SMIM1, ERMAP, KLF1

Set: Hereditary spherocytosis
